ICD10:C470
Homo sapiens, DISEASES (Jensen lab), knowledge channel; confidence from 1 to 5

Genes annotated directly: confidence 5, MedlinePlus (7):
- BARD1 (BRCA1 associated RING domain 1)
- PHOX2B (paired like homeobox 2B)
- MYCN (MYCN proto-oncogene, bHLH transcription factor)
- LMO1 (LIM domain only 1)
- ALK (ALK receptor tyrosine kinase)
- KIF1B (kinesin family member 1B)
- ERBB2 (erb-b2 receptor tyrosine kinase 2)
